# MAP4K3 (mitogen-activated protein kinase kinase kinase kinase 3)

Organism: Homo sapiens
Source: KEA3, PhosphoSitePlus 2021 library
Content: substrates from PhosphoSitePlus

Substrates (4):
- IQGAP1 (IQ motif containing GTPase activating protein 1)
- MAP4K3 (mitogen-activated protein kinase kinase kinase kinase 3)
- PRKCQ (protein kinase C theta)
- TFEB (transcription factor EB)
